Organism: Mus musculus
Source: Gene Ontology annotations
Aspect: molecular function
Further genes annotated only to more specific terms: 1668
Evidence codes: IDA direct assay; IEA electronic annotation; ISO sequence orthology

Genes annotated directly (5):
- Pck1 (phosphoenolpyruvate carboxykinase 1, cytosolic): enables, IEA
- Pck2 (phosphoenolpyruvate carboxykinase 2 (mitochondrial)): enables, IEA
- Pola1 (polymerase (DNA directed), alpha 1): enables, ISO
- Renbp (renin binding protein): enables, ISO
- Rrm1 (ribonucleotide reductase M1): enables, IDA PMID:16861739

GO term: purine nucleotide binding
Binding to a purine nucleotide, a compound consisting of a purine nucleoside esterified with (ortho)phosphate.
Identifier: GO:0017076
Parent terms: is a nucleotide binding
Child terms with annotated genes: guanyl nucleotide binding (359); adenyl nucleotide binding (1340); purine deoxyribonucleotide binding (6); purine ribonucleotide binding (1550)
